Organism: Schizosaccharomyces pombe
Source: PomBase single-locus phenotype annotations

Genes whose perturbation gives this phenotype (5):
- atl1 (alkyltransferase-like protein Atl1): atl1delta (deletion, cell growth assay) PMID:22658721; atl1-R69A (amino_acid_mutation, Not assayed or wild type, cell growth assay) PMID:23112169; atl1-R69F (amino_acid_mutation, Not assayed or wild type, cell growth assay) PMID:23112169
- rad50 (DNA repair protein Rad50): rad50delta (deletion, cell growth assay) PMID:22658721
- rhp14 (DNA repair protein): rhp14delta (deletion, cell growth assay) PMID:22658721
- rhp23 (UV excision repair protein rhp23): rhp23delta (deletion, cell growth assay) PMID:22658721
- rhp7 (DNA repair protein): rhp7delta (deletion, cell growth assay) PMID:22658721

Phenotype: sensitive to N-methyl-N'-nitro-N-nitrosoguanidine
A phenotype observed in the vegetative growth phase of the life cycle in which cells show increased sensitivity to N-methyl-N'-nitro-N-nitrosoguanidine. Cells stop growing (and may die) at a concentration of N-methyl-N'-nitro-N-nitrosoguanidine that allows wild type cells to grow.
Identifier: FYPO:0001813
Synonyms: hypersensitive to N-methyl-N'-nitro-N-nitrosoguanidine; sensitive to MNNG; sensitive to N-methyl-N'-nitro-N-nitrosoguanidine during vegetative growth; sensitive to nitrosoguanidine
Parent terms: is a increased sensitivity to chemical during vegetative growth
